Organism: Rattus norvegicus
Source: Gene Ontology annotations
Aspect: biological process
Evidence codes: ISO sequence orthology; ISS sequence or structural similarity

Genes annotated directly (1):
- Mpeg1 (macrophage expressed 1): involved in, ISS; ISO

Further genes annotated to more specific terms (32):
- Pikfyve (phosphoinositide kinase, FYVE-type zinc finger containing)
- Fcer1g (Fc epsilon receptor Ig)
- RT1-A2 (RT1 class Ia, locus A2)
- RT1-DMb (RT1 class II, locus DMb)
- RT1-Bb (RT1 class II, locus Bb)
- Fcgr1a (Fc gamma receptor 1A)
- Tapbp (TAP binding protein)
- RT1-CE5 (RT1 class I, locus CE5)
- RT1-Ba (RT1 class II, locus Ba)
- B2m (beta-2 microglobulin)
- Ctse (cathepsin E)
- LOC134481532 (low affinity immunoglobulin gamma Fc region receptor III)
- RT1-DOa (RT1 class II, locus DOa)
- RT1-Da (RT1 class II, locus Da)
- Unc93b1 (unc-93B1 regulator of TLR signaling)
- Ifi30 (IFI30, lysosomal thiol reductase)
- Mfsd6 (major facilitator superfamily domain containing 6)
- RT1-M3-1 (RT1 class Ib, locus M3, gene 1)
- Lgmn (legumain)
- Ctss (cathepsin S)
- RT1-Db1 (RT1 class II, locus Db1)
- Fcgr2b (Fc gamma receptor 2B)
- RT1-Ha (RT1 class II, locus Ha)
- Traf6 (TNF receptor associated factor 6)
- RT1-DMa (RT1 class II, locus DMa)
- Cd74 (CD74 molecule)
- Tap2 (transporter 2, ATP binding cassette subfamily B member)
- Fcgr2a (Fc gamma receptor 2A)
- Clec4a (C-type lectin domain family 4, member A)
- Clec4a3 (C-type lectin domain family 4, member A3)
- RT1-B (RT1 class II, locus B)
- RT1-CE16 (RT1 class I, locus CE16)

GO term: antigen processing and presentation of exogenous peptide antigen
The process in which an antigen-presenting cell expresses a peptide antigen of exogenous origin on its cell surface in association with an MHC protein complex. The peptide is typically a fragment of a larger exogenous protein which has been degraded within the cell.
Identifier: GO:0002478
Synonyms: exogenous peptide antigen processing and presentation
Parent terms: is a antigen processing and presentation of exogenous antigen; is a antigen processing and presentation of peptide antigen
Child terms with annotated genes: antigen processing and presentation of exogenous peptide antigen via MHC class Ib (6); antigen processing and presentation of exogenous peptide antigen via MHC class II (20); antigen processing and presentation of exogenous peptide antigen via MHC class I (11)
